arthritis
Homo sapiens, Alliance of Genome Resources disease annotations

A bone inflammation disease that involves a response to irritation or injury, characterized by joint pain, swelling, stiffness located in joint.

Identifier: DOID:848
Synonyms: arthritides; inflammatory disorder of joint; polyarthritis
Parent terms: is a bone inflammation disease; is a arthropathy
Child terms with annotated genes: Blau syndrome (1); autoimmune interstitial lung, joint, and kidney disease (2); chondrocalcinosis (1); gout (15); rheumatic fever (25); ankylosing spondylitis (29); rheumatoid arthritis (185); septic arthritis (8); osteoarthritis (145); psoriatic arthritis (14)
Evidence codes: IAGP association of genotype and phenotype; IDA direct assay; IEA electronic annotation; IMP mutant phenotype

Associated genes (193):
- BCL2: marker via orthology, IEA based on Bcl2 (Rno)
- MYOD1: marker via orthology, IEA based on Myod1 (Rno)
- C5: implicated via orthology, IEA based on C5 (Rno)
- GRK2 (G protein-coupled receptor kinase 2): marker via orthology, IEA based on Grk2 (Rno)
- CD40LG (CD40 ligand): marker via orthology, IEA based on Cd40lg (Rno)
- ADK: implicated via orthology, IEA based on Adk (Rno)
- CCL3L1 (C-C motif chemokine ligand 3 like 1): marker via orthology, IEA based on Ccl3 (Rno)
- GPI: implicated, IDA PMID:23911657
- AHCY: implicated via orthology, IEA based on Ahcy (Rno)
- IKBKG: implicated via orthology, IEA based on Ikbkg (Rno)
- FOS: marker via orthology, IEA based on Fos (Rno)
- ORM2: marker via orthology, IEA based on Orm1 (Rno)
- CX3CR1: marker via orthology, IEA based on Cx3cr1 (Rno)
- HLA-DRB1: implicated, IMP PMID:19950279; IMP PMID:21665435
- JAK1: implicated via orthology, IEA based on Jak1 (Rno)
- NRAS: marker via orthology, IEA based on Nras (Rno)
- CP (ceruloplasmin): marker via orthology, IEA based on Cp (Rno)
- AOC3: implicated via orthology, IEA based on Aoc3 (Rno)
- MYOG: implicated via orthology, IEA based on Myog (Rno)
- ABCB1: marker via orthology, IEA based on Abcb1a (Rno)
- P2RY12: implicated via orthology, IEA based on P2ry12 (Rno)
- ANXA2: implicated via orthology, IEA based on Anxa2 (Rno)
- APOA4: marker via orthology, IEA based on Apoa4 (Rno)
- CHIT1: marker via orthology, IEA based on Chit1 (Rno)
- ADIPOQ: marker via orthology, IEA based on Adipoq (Rno) | implicated, IDA PMID:19026984
- FCGR3A: implicated, IAGP PMID:19005160; IAGP PMID:19026120
- ABCG2: marker via orthology, IEA based on Abcg2 (Rno)
- NR3C1: marker via orthology, IEA based on Nr3c1 (Rno)
- SLPI: marker via orthology, IEA based on Slpi (Rno)
- HPR: marker via orthology, IEA based on Hp (Rno)
- IL1B: implicated via orthology, IEA based on Il1b (Rno)
- PTCH1: marker via orthology, IEA based on Ptch1 (Rno)
- HSPD1: implicated via orthology, IEA based on Hspd1 (Rno)
- C3: implicated via orthology, IEA based on C3 (Rno)
- TIMP4: implicated via orthology, IEA based on Timp4 (Rno)
- PSMB9: implicated, IAGP PMID:15603870
- IFNG: implicated via orthology, IEA based on Ifng (Rno)
- NCF1: implicated via orthology, IEA based on Ncf1 (Rno)
- SERPINC1: marker via orthology, IEA based on Serpinc1 (Rno)
- CCR1: marker via orthology, IEA based on Ccr1 (Rno)
- IL6ST: implicated, IDA PMID:20626857
- IGF1: marker via orthology, IEA based on Igf1 (Rno)
- S100A9: marker via orthology, IEA based on S100a9 (Rno)
- HLA-DQB1: implicated, IAGP PMID:20472930
- CCL2 (C-C motif chemokine ligand 2): marker via orthology, IEA based on Ccl2 (Rno)
- MMP9 (matrix metallopeptidase 9): marker via orthology, IEA based on Mmp9 (Rno)
- TGFBR2: marker via orthology, IEA based on Tgfbr2 (Rno)
- TNFRSF1A: marker via orthology, IEA based on Tnfrsf1a (Rno)
- XDH: marker via orthology, IEA based on Xdh (Rno)
- NOS2: implicated via orthology, IEA based on Nos2 (Rno)
- STAT3 (signal transducer and activator of transcription 3): implicated via orthology, IEA based on Stat3 (Rno)
- IL20: implicated via orthology, IEA based on Il20 (Rno)
- CCR2: marker via orthology, IEA based on Ccr2 (Rno)
- PARP1: implicated, IAGP PMID:16461442
- NLRP1: implicated, IAGP
- PTPN22: marker via orthology, IEA based on Ptpn22 (Rno)
- MMP3: marker via orthology, IEA based on Mmp3 (Rno)
- SMO (smoothened, frizzled class receptor): marker via orthology, IEA based on Smo (Rno)
- JAK2: implicated via orthology, IEA based on Jak2 (Rno)
- CCL3: marker via orthology, IEA based on Ccl3 (Rno)
- ITGA4: implicated via orthology, IEA based on Itga4 (Rno)
- AKT1: implicated via orthology, IEA based on Akt1 (Rno)
- TNFRSF11B: marker via orthology, IEA based on Tnfrsf11b (Rno)
- DHODH: implicated via orthology, IEA based on Dhodh (Rno)
- CCL3L3: marker via orthology, IEA based on Ccl3 (Rno)
- ABCC6 (ATP binding cassette subfamily C member 6): marker via orthology, IEA based on Abcc6 (Rno)
- CSF3: implicated, IDA PMID:12742377
- ATIC: implicated via orthology, IEA based on Atic (Rno)
- ARRB2: marker via orthology, IEA based on Arrb2 (Rno)
- IL23R: implicated, IAGP PMID:19035472
- NCF1C: implicated via orthology, IEA based on Ncf1 (Rno)
- CD59: implicated via orthology, IEA based on Cd59b (Rno)
- CD44 (CD44 molecule (IN blood group)): marker via orthology, IEA based on Cd44 (Rno)
- DRD2: implicated via orthology, IEA based on Drd2 (Rno)
- CD4: implicated via orthology, IEA based on Cd4 (Rno)
- HP: marker via orthology, IEA based on Hp (Rno)
- CXCL6: implicated via orthology, IEA based on Cxcl6 (Rno)
- IL1A: marker via orthology, IEA based on Il1a (Rno)
- CCL18: marker via orthology, IEA based on Ccl3 (Rno)
- IL18: implicated via orthology, IEA based on Il18 (Rno) | marker via orthology, IEA based on Il18 (Rno)
- PTGES: marker via orthology, IEA based on Ptges (Rno)
- GRIN1: marker via orthology, IEA based on Grin1 (Rno)
- XYLT1: marker via orthology, IEA based on Xylt1 (Rno)
- IKBKB: implicated via orthology, IEA based on Ikbkb (Rno)
- CNR2: implicated via orthology, IEA based on Cnr2 (Rno)
- TLR2 (toll like receptor 2): marker via orthology, IEA based on Tlr2 (Rno)
- FGF8: implicated via orthology, IEA based on Fgf8 (Rno)
- TLR4: implicated, IAGP PMID:19395541 | marker via orthology, IEA based on Tlr4 (Rno)
- CD46 (CD46 molecule): implicated, IMP PMID:21852528
- CRP: implicated, IAGP PMID:17596285
- CXCL5: implicated via orthology, IEA based on Cxcl6 (Rno)
- NOS3: marker via orthology, IEA based on Nos3 (Rno)
- ANXA2P2: implicated via orthology, IEA based on Anxa2 (Rno)
- PTGER4: implicated via orthology, IEA based on Ptger4 (Rno) | marker via orthology, IEA based on Ptger4 (Rno)
- HMGB1: marker via orthology, IEA based on Hmgb1 (Rno)
- KLKB1: implicated via orthology, IEA based on Klkb1 (Rno)
- IL17A (interleukin 17A): implicated via orthology, IEA based on Il17a (Rno)
- CRHR1: implicated via orthology, IEA based on Crhr1 (Rno)
- TGFB1: marker via orthology, IEA based on Tgfb1 (Rno)
- PTGES3: marker via orthology, IEA based on Ptges3 (Rno)
- PTGER2: marker via orthology, IEA based on Ptger2 (Rno)
- GRIN3A: marker via orthology, IEA based on Grin3a (Rno)
- CXCL1: marker via orthology, IEA based on Cxcl1 (Rno)
- IL15: implicated, IMP PMID:20188418
- ARRB1: marker via orthology, IEA based on Arrb1 (Rno)
- NPSR1: implicated via orthology, IEA based on Npsr1 (Rno)
- HLA-B: implicated, IAGP PMID:12889998
- CSF1R: implicated via orthology, IEA based on Csf1r (Rno)
- STAT1: implicated via orthology, IEA based on Stat1 (Rno)
- ORM1: marker via orthology, IEA based on Orm1 (Rno)
- LINC02210-CRHR1: implicated via orthology, IEA based on Crhr1 (Rno)
- ACE: marker via orthology, IEA based on Ace (Rno)
- GUSB: marker via orthology, IEA based on Gusb (Rno)
- ADAM17: marker via orthology, IEA based on Adam17 (Rno)
- PAM: implicated via orthology, IEA based on Pam (Rno)
- CSK: implicated via orthology, IEA based on Csk (Rno)
- ESR2: implicated via orthology, IEA based on Esr2 (Rno)
- IL13: implicated via orthology, IEA based on Il13 (Rno) | implicated, IDA PMID:17665443
- NCF1B (neutrophil cytosolic factor 1B (pseudogene)): implicated via orthology, IEA based on Ncf1 (Rno)
- GJA1: implicated via orthology, IEA based on Gja1 (Rno)
- FLT3: implicated via orthology, IEA based on Flt3 (Rno)
- ACAN: marker via orthology, IEA based on Acan (Rno)
- HLA-DQA1: implicated, IAGP PMID:20472930
- B2M: implicated, IMP PMID:16575857
- DRD1: implicated via orthology, IEA based on Drd1 (Rno)
- VIM: implicated via orthology, IEA based on Vim (Rno)
- CTLA4 (cytotoxic T-lymphocyte associated protein 4): implicated, IMP PMID:7543497 | implicated via orthology, IEA based on Ctla4 (Rno)
- MTOR: marker via orthology, IEA based on Mtor (Rno)
- S100A8: marker via orthology, IEA based on S100a8 (Rno)
- CCN1: implicated via orthology, IEA based on Ccn1 (Rno)
- VIP: implicated via orthology, IEA based on Vip (Rno)
- FASLG: implicated via orthology, IEA based on Faslg (Rno)
- CD28: marker via orthology, IEA based on Cd28 (Rno)
- IL10: implicated, IDA PMID:15270736 | marker via orthology, IEA based on Il10 (Rno)
- SPN: implicated via orthology, IEA based on Spn (Rno)
- POMC: marker via orthology, IEA based on Pomc (Rno)
- CABIN1: implicated, IMP PMID:22275266
- CTSK: marker via orthology, IEA based on Ctsk (Rno)
- CXCL2: marker via orthology, IEA based on Cxcl1 (Rno)
- SHH: marker via orthology, IEA based on Shh (Rno)
- AHR: implicated via orthology, IEA based on Ahr (Rno)
- IL1RN (interleukin 1 receptor antagonist): implicated, IMP PMID:12727108; IDA PMID:15270736; IDA PMID:23006786 | marker via orthology, IEA based on Il1rn (Rno)
- MMP1: implicated via orthology, IEA based on Mmp1 (Rno)
- A2M (alpha-2-macroglobulin): marker via orthology, IEA based on A2m (Rno)
- MMP13: implicated via orthology, IEA based on Mmp13 (Rno)
- LGALS3: marker via orthology, IEA based on Lgals3 (Rno)
- CD40: implicated, IAGP PMID:23256180
- ITGB2: implicated via orthology, IEA based on Itgb2 (Rno)
- CDKN2A: implicated, IMP PMID:10395320
- PDYN: marker via orthology, IEA based on Pdyn (Rno)
- IL17F: marker via orthology, IEA based on Il17f (Rno)
- MIR152: marker via orthology, IEA based on Mir152 (Rno)
- GC: implicated, IAGP PMID:21844150
- FCGR1BP: marker via orthology, IEA based on Fcgr1a (Rno)
- ADAM10: marker via orthology, IEA based on Adam10 (Rno)
- FOXP3: marker via orthology, IEA based on Foxp3 (Rno)
- CX3CL1: marker via orthology, IEA based on Cx3cl1 (Rno)
- BTK: implicated via orthology, IEA based on Btk (Rno)
- CTSB: marker via orthology, IEA based on Ctsb (Rno)
- PTGS1: marker via orthology, IEA based on Ptgs1 (Rno)
- TLR3: marker via orthology, IEA based on Tlr3 (Rno)
- HAVCR2: marker via orthology, IEA based on Havcr2 (Rno)
- MAP3K5: implicated, IMP PMID:16331767
- TJP1: marker via orthology, IEA based on Tjp1 (Rno)
- CCL5: marker via orthology, IEA based on Ccl5 (Rno)
- PTGS2: implicated via orthology, IEA based on Ptgs2 (Rno)
- CBL: implicated via orthology, IEA based on Cbl (Rno)
- SOCS3: marker via orthology, IEA based on Socs3 (Rno)
- JAK3: implicated via orthology, IEA based on Jak3 (Rno)
- ITGB3: implicated via orthology, IEA based on Itgb3 (Rno)
- CXCL3 (C-X-C motif chemokine ligand 3): marker via orthology, IEA based on Cxcl1 (Rno)
- SMAD3: marker via orthology, IEA based on Smad3 (Rno)
- IL4 (interleukin 4): implicated, IDA PMID:23972727 | implicated via orthology, IEA based on Il4 (Rno)
- FCGR1A: marker via orthology, IEA based on Fcgr1a (Rno) | implicated, IMP PMID:16670289
- TNF: marker via orthology, IEA based on Tnf (Rno)
- CCR5: marker via orthology, IEA based on Ccr5 (Rno)
- GLI1: marker via orthology, IEA based on Gli1 (Rno)
- NTS: marker via orthology, IEA based on Nts (Rno)
- IL2: marker via orthology, IEA based on Il2 (Rno)
- IL6 (interleukin 6): implicated via orthology, IEA based on Il6 (Rno)
- CSF1: marker via orthology, IEA based on Csf1 (Rno)
- BDKRB1: implicated via orthology, IEA based on Bdkrb1 (Rno)
- PTGIR: marker via orthology, IEA based on Ptgir (Rno)
- TNFRSF1B: implicated, IMP PMID:21463515 | marker via orthology, IEA based on Tnfrsf1b (Rno)
- IGFBP3: marker via orthology, IEA based on Igfbp3 (Rno)
- CBLB: implicated via orthology, IEA based on Cblb (Rno)
- MIF: implicated via orthology, IEA based on Mif (Rno)
- IL2RA: implicated via orthology, IEA based on Il2ra (Rno)
- ANXA1: implicated via orthology, IEA based on Anxa1 (Rno)
- BAX: marker via orthology, IEA based on Bax (Rno)
- CPOX: marker via orthology, IEA based on Cpox (Rno)
- KYAT1: implicated via orthology, IEA based on Kyat1 (Rno)
- HIF1A: implicated via orthology, IEA based on Hif1a (Rno)

Shown not to apply (1):
- PSMB9 : not implicated, IAGP PMID:9496154

Further genes annotated to more specific terms (262):
ASPN, MAP1LC3B2, UOX, APOE, MIR146A, HMOX1, SATB1, HNRNPH1, TYROBP, ADRB3, ERRFI1, LRPAP1, THBS1, ADAMTS5, MT-ND1, TREM1, TRPA1, SERPINA1, CD209, IGF1R, SELE, TAP2, NCF2, COL1A1, CLEC3B,
UMOD, BMPR1A, NOD2, CCR4, TLR5, MIR34A, HSPA5, IRF5, AGER, HPRT1, IRAK1, EEF1A1, MUC19, CD80, ADAMTS4, CYP1A1, KDM5A, ELN, LRRK2, ATF6, JAG1, CASP7, GAPDH, CHI3L1, CASP9,
NCF4, COL3A1, MALAT1, DGAT2, FRZB, MAP3K14, TNFRSF10B, IL33, HMGB2, ADAMTS14, FAS, PLA2G7, DLL4, COL10A1, FGFR1, CXCR3, LRP5, ANXA5, CASP3, GSTM1, CIITA, KL, GDF5, HGF, THBD,
BAD, BDNF, AIRE, MIR23B, LEF1, MBD2, PECAM1, HSPB1, ENPP1, TENT5A, REG1A, BMP2, CHRNA7, TNFSF13B, GH1, DKK1, GSTT1, CCL22, NAPEPLD, CA2, DNMT1, HSPA4, NFATC1, CA1, ADAM12,
TRPV1, CTNNB1, LTA, LEP, HNRNPA2B1, TNFRSF10A, MAP1LC3A, CLEC16A, CD244, EEF1A1P5, A1CF, IL5, C4B, FOXO3, NCAM1, ZEB1, KAT2B, ACTA2, COL9A1, EFEMP1, MATN3, CAST, IL3, TNFRSF10D, BTNL2,
NCOR2, MMP14, SLC11A1, ZEB2, ANO6, CCR3, IGF2, LEPR, SLC17A3, PENK, SNAI1, NOTCH4, SLC26A2, CEBPB, LPA, SOCS1, SLC22A4, CCL4, COL2A1, NFKBIL1, ULK1, ESCO2, GRK6, HSPA1A, CCR7,
LBP, GDNF, CASP8, TRAF3IP2, TAB2, NEFL, KIF5A, FCGR2A, RPS6, IFNA1, HSP90AA1, HSP90AA4P, EPO, SEMA3C, TNFSF10, MUC5AC, ZFP36, CHRFAM7A, IL6R, SOD2, ANG, NGF, MUC16, BECN1, HFE,
BST2, MAP1LC3B, BAG6, CASP6, DNMT3B, PSTPIP1, MBD4, EDN1, CILP, TYMS, MIR155, ITPA, MMP8, OPRM1, MTHFR, F2, TWIST1, HBP1, ANKH, AZGP1, ID3, SELP, MBL2, AR, GHR,
CASP12, EFEMP2, VDR, E2F1, INS, SPP1, SH2D2A, MMP2, TRPV4, ESR1, PON1, NFKBIA, ICAM1, HSPA9, EIF2AK3, TAB3, MAPK3, STAT4, FN1, IL4R, INHBA, FLT1, PLAUR, PIK3R1, VCAM1,
ATP7A, ST14, DDR2, EGR1, PRPS1, TGFBR1, COPA, PGF, MYL3, CYP19A1, BGLAP, MICA, GSR, IHH, TGFA, EPAS1, ZAP70, CD36, ERN1, VEGFA, COL11A1, RORC, ERG, PDGFB, DDIT3,
LPAR1, LACC1, MUC1, BMP7, CAV1, TNFRSF10C, DNASE2, OAS2, GSN, KMT2C, BMP4, TAP1
